Organism: Homo sapiens
Source: Harmonizome dataset GO Biological Process Annotations 2025
Set type: biological process
Association: gene-biological process associations from curated gene annotations
Measurement: association by literature curation

Genes (17):
EGFL7, GLB1, HEXA, CEL, NAT8, ASAH2, NEU4, ACER1, GM2A, NEU2, NEU3, HEXB, GBA3, ACER3, LCT, ACER2, ASAH1

Gene list: ceramide catabolic process
The chemical reactions and pathways resulting in the breakdown of ceramides, any N-acetylated sphingoid. (Gene Ontology, GO_0046514)
Link: http://amigo.geneontology.org/amigo/term/GO:0046514
